# Adenocarcinoma of rectum

Organism: Homo sapiens
Source: DisGeNET, all sources
Class: Neoplastic Process

Score 0.3 or more (1):
- NRAS (NRAS proto-oncogene, GTPase)

Score 0.1 to 0.3 (1):
- TP53 (tumor protein p53)

Score below 0.1, mostly text-mined (101):
- KRAS (KRas proto-oncogene, GTPase)
- TYMS (thymidylate synthetase)
- APC (APC regulator of Wnt signaling pathway)
- BCL2 (BCL2 apoptosis regulator)
- CDKN1A (cyclin dependent kinase inhibitor 1A)
- CEACAM5 (CEA cell adhesion molecule 5)
- EGFR (epidermal growth factor receptor)
- SLC12A9 (solute carrier family 12 member 9)
- MAGEB6 (MAGE family member B6)
- SNHG6 (small nucleolar RNA host gene 6)
- ADCY1 (adenylate cyclase 1)
- ALB (albumin)
- TNFRSF17 (TNF receptor superfamily member 17)
- BRCA1 (BRCA1 DNA repair associated)
- BRAF (B-Raf proto-oncogene, serine/threonine kinase)
- BRCA2 (BRCA2 DNA repair associated)
- CALCR (calcitonin receptor)
- CALR (calreticulin)
- ENTPD1 (ectonucleoside triphosphate diphosphohydrolase 1)
- CEACAM3 (CEA cell adhesion molecule 3)
- CEACAM7 (CEA cell adhesion molecule 7)
- CRP (C-reactive protein)
- CTSB (cathepsin B)
- DCC (DCC netrin 1 receptor)
- TIMM8A (translocase of inner mitochondrial membrane 8A)
- DPYD (dihydropyrimidine dehydrogenase)
- TYMP (thymidine phosphorylase)
- ELAVL2 (ELAV like RNA binding protein 2)
- EPHB2 (EPH receptor B2)
- FOLH1 (folate hydrolase 1)
- GJA1 (gap junction protein alpha 1)
- GNAO1 (G protein subunit alpha o1)
- GNGT1 (G protein subunit gamma transducin 1)
- GSK3B (glycogen synthase kinase 3 beta)
- H2AX (H2A.X variant histone)
- HIF1A (hypoxia inducible factor 1 subunit alpha)
- HTC2 (hypertrichosis 2 (generalized, congenital))
- IL6 (interleukin 6)
- LEP (leptin)
- SMAD2 (SMAD family member 2)
- SMAD3 (SMAD family member 3)
- MGMT (O-6-methylguanine-DNA methyltransferase)
- MKI67 (marker of proliferation Ki-67)
- MMP11 (matrix metallopeptidase 11)
- MSH2 (mutS homolog 2)
- MUC6 (mucin 6, oligomeric mucus/gel-forming (gene/pseudogene))
- MYD88 (MYD88 innate immune signal transduction adaptor)
- NME1 (NME/NM23 nucleoside diphosphate kinase 1)
- NT5E (5'-nucleotidase ecto)
- SERPINE1 (serpin family E member 1)
- PDE4A (phosphodiesterase 4A)
- SERPINF1 (serpin family F member 1)
- MAPK1 (mitogen-activated protein kinase 1)
- PSG2 (pregnancy specific beta-1-glycoprotein 2)
- PVT1 (Pvt1 oncogene)
- RAB27B (RAB27B, member RAS oncogene family)
- RAB5C (RAB5C, member RAS oncogene family)
- SLC6A8 (solute carrier family 6 member 8)
- TNF (tumor necrosis factor)
- TP53BP1 (tumor protein p53 binding protein 1)
- TULP3 (TUB like protein 3)
- MLRL (Myeloid leukemia-related gene (myeloid tumor suppressor))
- CCNB2 (cyclin B2)
- ADIPOQ (adiponectin, C1Q and collagen domain containing)
- HOMER2 (homer scaffold protein 2)
- SCO2 (synthesis of cytochrome C oxidase 2)
- ABCC4 (ATP binding cassette subfamily C member 4 (PEL blood group))
- RAPGEF3 (Rap guanine nucleotide exchange factor 3)
- RUNDC3A (RUN domain containing 3A)
- KCNQ1OT1 (KCNQ1 opposite strand/antisense transcript 1)
- UBE2C (ubiquitin conjugating enzyme E2 C)
- PEG10 (paternally expressed 10)
- DICER1 (dicer 1, ribonuclease III)
- SMUG1 (single-strand-selective monofunctional uracil-DNA glycosylase 1)
- SETD2 (SET domain containing 2, histone lysine methyltransferase)
- SCG3 (secretogranin III)
- CD274 (CD274 molecule)
- STOML2 (stomatin like 2)
- PPME1 (protein phosphatase methylesterase 1)
- KRT20 (keratin 20)
- SYTL2 (synaptotagmin like 2)
- PNPLA2 (patatin like domain 2, triacylglycerol lipase)
- MIB1 (MIB E3 ubiquitin protein ligase 1)
- RAPH1 (Ras association (RalGDS/AF-6) and pleckstrin homology domains 1)
- TIPE2 (TNF alpha induced protein 8 like 2)
- PDCD1LG2 (programmed cell death 1 ligand 2)
- SLC45A3 (solute carrier family 45 member 3)
- WNT3A (Wnt family member 3A)
- YTHDC1 (YTH N6-methyladenosine RNA binding protein C1)
- AZIN2 (antizyme inhibitor 2)
- B3GALT5-AS1 (B3GALT5 antisense RNA 1)
- CCBE1 (collagen and calcium binding EGF domains 1)
- GADL1 (GAD like acidic amino acid decarboxylase 1)
- CASC15 (cancer susceptibility 15)
- MIRLET7E (microRNA let-7e)
- ZFAS1 (ZNFX1 antisense RNA 1)
- MIR381 (microRNA 381)
- MIR490 (microRNA 490)
- MIR552 (microRNA 552)
- MIR7702 (microRNA 7702)
- LOC105374879 (uncharacterized LOC105374879)

UMLS: C0149978
